cellular response to hormone stimulus
Drosophila melanogaster, Gene Ontology annotations

Any process that results in a change in state or activity of a cell (in terms of movement, secretion, enzyme production, gene expression, etc.) as a result of a hormone stimulus.

Identifier: GO:0032870
Parent terms: is a response to hormone; is a cellular response to chemical stimulus; is a cellular response to endogenous stimulus
Child terms with annotated genes: hormone-mediated signaling pathway (30); cellular response to peptide hormone stimulus (42); cellular response to steroid hormone stimulus (11)
Aspect: biological process
Evidence codes: IBA biological aspect of ancestor

Genes annotated directly: involved in, IBA (4):
AkhR, SIFaR, tai, TrissinR

Further genes annotated to more specific terms (71):
Ilp5, Dh31-R, usp, Dsor1, Myc, dsf, Hydr2, nclb, foxo, S6k, Glyp, Oatp74D, Pdk1, fkh, Ilp8, AstC-R1, Dh44-R2, Rheb, raptor, Fkbp39, Nup358, Pi3K21B, gce, TP53INP, drk,
Ilp4, Sik2, Ilp1, rk, Dh44-R1, Dh44, Sin1, Set2, chico, Pi3K92E, srl, sima, ftz-f1, rictor, Lgr4, CG15605, Sirt1, HDAC4, Lnk, AstC-R2, CG32638, Hr38, Akt, Ilp2, cnk,
InR, Ilp7, Ilp6, Ilp3, Lpin, Lgr3, Lgr1, Hnf4, Chd64, Eip75B, mTor, CG5515, tgo, AdipoR, EcR, Thor, CG15537, Lkr, ERR, Sik3, rl
